# DLNP_87, allen brain

Organism: Homo sapiens
Source: Human Reference Atlas ASCT+B tables
Organ: allen brain
References: Siletti, Kimberly et al. 2022. "Transcriptomic diversity of cell types across the adult human brain." bioRxiv. https://doi.org/10.1101/2022.10.12.511898; https://doi.org/10.1101/2022.10.12.511898

Gene markers (4):
COL9A1, NPSR1, RP11-421N8.3, SLC9C1

Located in: gray matter of forebrain
